Organism: Mus musculus
Source: Alliance of Genome Resources curated wild-type expression
Aspect: anatomical structure

Genes expressed here (19):
- Ppargc1a (peroxisome proliferative activated receptor, gamma, coactivator 1 alpha): (TS23, RNA in situ) PMID:21267068
- Hspa4l (heat shock protein 4 like): (TS23, RNA in situ) PMID:21267068
- Wscd1 (WSC domain containing 1): (TS23, RNA in situ) PMID:21267068
- Cldn11 (claudin 11): (TS23, RNA in situ) PMID:21267068
- Pdgfa (platelet derived growth factor, alpha): (TS23, RNA in situ) PMID:21267068
- Btbd3 (BTB domain containing 3): (TS23, RNA in situ) PMID:21267068
- Pomt2 (protein-O-mannosyltransferase 2): (TS23, RNA in situ) PMID:21267068
- Abhd14b (abhydrolase domain containing 14b): (TS23, RNA in situ) PMID:21267068
- Zfp219 (zinc finger protein 219): (TS23, RNA in situ) PMID:21267068
- Adgrg1 (adhesion G protein-coupled receptor G1): (TS23, RNA in situ) PMID:21267068
- Pde8b (phosphodiesterase 8B): (TS23, RNA in situ) PMID:21267068
- Erbb2 (erb-b2 receptor tyrosine kinase 2): (TS23, RNA in situ) PMID:21267068
- Parm1 (prostate androgen-regulated mucin-like protein 1): (TS23, RNA in situ) PMID:21267068
- Tnfrsf21 (tumor necrosis factor receptor superfamily, member 21): (TS23, RNA in situ) PMID:21267068
- Rab27b (RAB27B, member RAS oncogene family): (TS23, RNA in situ) PMID:21267068
- Lypd1 (Ly6/Plaur domain containing 1): (TS23, RNA in situ) PMID:21267068
- Large2 (LARGE xylosyl- and glucuronyltransferase 2): (TS23, RNA in situ) PMID:21267068
- Uqcrh (ubiquinol-cytochrome c reductase hinge protein): (TS23, RNA in situ) PMID:21267068
- Gsta4 (glutathione S-transferase, alpha 4): (TS23, RNA in situ) PMID:21267068

Further genes annotated to more specific terms (6):
- Spred2 (sprouty-related EVH1 domain containing 2)
- Syt1 (synaptotagmin I)
- Dmkn (dermokine)
- Gpx7 (glutathione peroxidase 7)
- Cxadr (coxsackie virus and adenovirus receptor)
- Pla2g7 (phospholipase A2, group VII (platelet-activating factor acetylhydrolase, plasma))

Structure: posterior naris
Identifier: EMAPA:17849
Parent terms: part of naris
Child terms with annotated genes: posterior naris epithelium (7)
